PMC8933915-12935 2022 2542 MOESM8 ESM.xlsx-unique Genes MCF7 MET Vs CTR-Unnamed 8 MET
Homo sapiens, Enrichr library Rummagene kinases

Study: PMC8933915
Set type: gene sets mined from supplementary tables of open-access papers
Resource: https://rummagene.com/

Genes (85):
THBS1, GINS1, C8orf44-SGK3, GUCY1A2, KIF4B, POLE4, NR5A2, EXO1, LANCL2, SGK3, DOCK10, PMP22, NCAPG, OLFM1, E2F7, KIF4A, E2F8, POLE2, COQ2, REEP1, GINS3, CCNF, RAB31, POLR2E, SRM,
TOMM40, FANCD2, MKI67, LMNB1, RRM2, EFEMP1, PUS7L, STC1, NR4A1, SPC25, USP5, NDC80, BORCS7, TK1, POGLUT2, ESCO2, DDX56, RBM14, FNTB, POLR1G, AADAT, NDUFA6, TFF1, CDCA8, RNFT2,
HBA1, TIMELESS, CDC25A, MPDU1, CENPI, ARHGEF39, FANCA, UHRF1, DDX39A, LRRN1, ZWINT, DSN1, CDCA3, DDIAS, NCOA5, TCF19, ELOVL4, CDC6, TOE1, GTSE1, PRKAR1B, CCL2, BUB1, GINS2, NCAM2,
CNIH2, RNASEH2A, SLC25A25, CCNE2, KIF2C, HBA2, NCAPG2, CHURC1-FNTB, CDC45, RBM14-RBM4
